Organism: Caenorhabditis elegans
Source: WormBase development annotations

Genes expressed at this stage (1):
- ref-1 (Regulator of fusion ref-1): WBPaper00040986

Life stage: 83 min post first-cleavage Ce
The time period encompassing the 83rd minute post first cleavage at 20 Centigrade with respect to Sulston's lineage tree.
Identifier: WBls:0000194
Parent terms: is a occurrent; is a C. elegans life stage occurring during blastula embryo; part of blastula embryo Ce
